ABprpapppp
Caenorhabditis elegans, Alliance of Genome Resources curated wild-type expression

embryonic cell

Identifier: WBbt:0006658
Parent terms: is a embryonic cell

Genes expressed here (3):
- egl-18 (Putative transcription factor egl-18): (Nematoda Life Stage, in situ reporter) PMID:11532911
- elt-6 (Transcription factor elt-6): (Nematoda Life Stage, in situ reporter) PMID:11532911
- ten-1 (EGF-like domain-containing protein;Teneurin-1;Tox-GHH domain-containing protein): (Nematoda Life Stage, in situ reporter) PMID:15936327
